Gene list: plk1
Species: Homo sapiens
Database: Harmonizome dataset GeneRIF Biological Term Annotations
Description: polo-like kinase 1.  (NCBI Entrez Gene Database, 5347)
Set type: biological term
Association: gene-biological term associations from literature-supported statements describing functions of genes
Measurement: association by literature curation

Genes (142):
AR, ATM, ATR, ATXN10, AURKA, AURKAIP1, AURKB, BCL2L1, BIRC5, BORA, BRCA1, BTRC, BUB1, BUB1B, CALM1, CASP8, CCNB1, CCNT1, CDC14B, CDC25B, CDC25C, CDC6, CDCA5, CDK1, CDK9,
CDKN1A, CENPA, CENPU, CEP20, CEP55, CHEK1, CHEK2, CHFR, CIP2A, CLASP2, CLIP1, CNTROB, CSNK2A1, CTNNB1, CUL3, E2F1, ECT2, EIF4EBP1, ERCC6L, ERN1, ESPL1, FADD, FBXO5, FIS1, FOXM1,
FRY, FZR1, GORASP1, GRK5, GTSE1, HSF1, IFNB1, INCENP, KAT5, KIF11, KIF23, KIF2A, KIF2B, KIF2C, KLHL22, KRAS, KRT4, LATS1, MAD1L1, MAP3K8, MAP9, MAPK1, MAVS, MCM7, MDC1,
MDM2, MIR100, MIR593, MISP, NDC80, NEDD1, NEK2, NFKB1, NFYA, NPHP1, NPM1, NTRK1, NUAK1, NUDC, NUMB, ODF2, OPTN, ORC2, PCM1, PCNT, PHB2, PIK3CA, PIN1, PINX1, PLEKHG6,
PLK1, PLK2, PLK3, PPP1CC, PPP1R12A, PRC1, PRKDC, PTEN, RAN, RANBP1, RHOA, RNF8, ROCK2, RPS6KA1, SGO1, SLX4, SMARCB1, SPP1, SRC, STAT3, STK10, STMN1, SUGT1, SUZ12, SVIL,
TANK, TBK1, TCP1, TERF1, TNKS, TOP2A, TOPORS, TP53, TP63, TP73, TRIOBP, TTK, TUBG1, VIM, YWHAG, YY1, ZMYM2
